Disease: spinocerebellar ataxia 36
Species: Danio rerio
Database: Alliance of Genome Resources disease annotations
Description: An autosomal dominant cerebellar ataxia that is characterized by progressive ataxia, dysarthria, hyperreflexia, sensiorineural hearing loss and muscle atrophy, has material basis in mutation in the NOP56 gene.
Identifier: DOID:0050983
Synonyms: SCA36; spinocerebellar ataxia type 36
Parent terms: is a autosomal dominant cerebellar ataxia
Evidence codes: IEA electronic annotation

Associated genes (1):
- nop56 (NOP56 ribonucleoprotein homolog): implicated via orthology, IEA based on NOP56 (Hsa)
